Organism: Mus musculus
Source: singleCellBase
Tissue: Neurohypophysis

Markers, PMID 31915267 (1):
- Apoe (apolipoprotein E)

Markers, PMID 31915267 (1):
Apoe

Cell type: Astrocytes, Neurohypophysis
Papers: Single-Cell Molecular and Cellular Architecture of the Mouse Neurohypophysis
